Organism: Homo sapiens
Source: MSigDB 2026.2.Hs, GO biological process

Members (35):
- ACVR1 (activin A receptor type 1)
- ACVRL1 (activin A receptor like type 1)
- ADAMTS5 (ADAM metallopeptidase with thrombospondin type 1 motif 5)
- APC (APC regulator of Wnt signaling pathway)
- APLNR (apelin receptor)
- BMP2 (bone morphogenetic protein 2)
- BMP5 (bone morphogenetic protein 5)
- BMP7 (bone morphogenetic protein 7)
- BMPR1A (bone morphogenetic protein receptor type 1A)
- DCHS1 (dachsous cadherin-related 1)
- ENG (endoglin)
- FGF8 (fibroblast growth factor 8)
- GATA5 (GATA binding protein 5)
- HEY1 (hes related family bHLH transcription factor with YRPW motif 1)
- HEY2 (hes related family bHLH transcription factor with YRPW motif 2)
- HEYL (hes related family bHLH transcription factor with YRPW motif like)
- ISL1 (ISL LIM homeobox 1)
- MDM4 (MDM4 regulator of p53)
- NOG (noggin)
- NOS3 (nitric oxide synthase 3)
- NOTCH1 (notch receptor 1)
- RBPJ (recombination signal binding protein for immunoglobulin kappa J region)
- ROBO1 (roundabout guidance receptor 1)
- ROBO2 (roundabout guidance receptor 2)
- SMAD2 (SMAD family member 2)
- SMAD4 (SMAD family member 4)
- SNAI1 (snail family transcriptional repressor 1)
- SNAI2 (snail family transcriptional repressor 2)
- SOX9 (SRY-box transcription factor 9)
- TBX2 (T-box transcription factor 2)
- TBX20 (T-box transcription factor 20)
- TBX3 (T-box transcription factor 3)
- TGFB2 (transforming growth factor beta 2)
- TGFBR1 (transforming growth factor beta receptor 1)
- TGFBR2 (transforming growth factor beta receptor 2)

Set: GOBP_ENDOCARDIAL_CUSHION_MORPHOGENESIS
endocardial cushion morphogenesis
Exact source: GO:0003203
